# Dyrk1a

Organism: Mus musculus
Source: miEAA, miRTarBase mature

microRNAs (2):
mmu-miR-15a-5p, mmu-miR-199b-3p
